Organism: Homo sapiens
Source: Probes & Drugs

Targets (41):
- TAOK1 (TAO kinase 1): inhibitor; biochemical pActivity 5.8
- MAPK9 (mitogen-activated protein kinase 9): inhibitor; biochemical pActivity 5.99
- ADCK1 (aarF domain containing kinase 1): inhibitor; biochemical pActivity 7.35
- PRKD2 (protein kinase D2): inhibitor; biochemical pActivity 6.32
- IKBKE (inhibitor of nuclear factor kappa B kinase subunit epsilon): inhibitor; biochemical pActivity 6.46
- MAPK8 (mitogen-activated protein kinase 8): inhibitor; biochemical pActivity 6.45
- LIMK1 (LIM domain kinase 1): inhibitor; biochemical pActivity 6.24
- STK16 (serine/threonine kinase 16): inhibitor; biochemical pActivity 7.41
- IRAK1 (interleukin 1 receptor associated kinase 1): inhibitor; biochemical pActivity 6.11
- NQO2 (N-ribosyldihydronicotinamide:quinone dehydrogenase 2): inhibitor; biochemical pActivity 5.98
- LATS1 (large tumor suppressor kinase 1): inhibitor; biochemical pActivity 5.82
- AAK1 (AP2 associated kinase 1): inhibitor; biochemical pActivity 7.45
- TBK1 (TANK binding kinase 1): inhibitor; biochemical pActivity 6.21
- NEK3 (NIMA related kinase 3): inhibitor; biochemical pActivity 6.38
- ULK3 (unc-51 like kinase 3): inhibitor; biochemical pActivity 6.54
- NUAK1 (NUAK family kinase 1): inhibitor; biochemical pActivity 5.99
- NUAK2 (NUAK family kinase 2): inhibitor; biochemical pActivity 6.22
- GSK3B (glycogen synthase kinase 3 beta): biochemical pActivity 6.07
- AURKA (aurora kinase A): inhibitor; biochemical pActivity 6.22
- CDC7 (cell division cycle 7): inhibitor; biochemical pActivity 5.84
- CDK16 (cyclin dependent kinase 16): inhibitor; biochemical pActivity 5.72
- CLK4 (CDC like kinase 4): inhibitor; biochemical pActivity 5.8
- CSNK2A3 (casein kinase 2 alpha 3): inhibitor; biochemical pActivity 6.38
- NEK1 (NIMA related kinase 1): inhibitor; biochemical pActivity 5.95
- CDK4 (cyclin dependent kinase 4): biochemical pActivity 7.35
- BMP2K (BMP2 inducible kinase): inhibitor; biochemical pActivity 6.46
- GAK (cyclin G associated kinase): inhibitor; biochemical pActivity 6.34
- NEK9 (NIMA related kinase 9): inhibitor; biochemical pActivity 7.58
- MAPK10 (mitogen-activated protein kinase 10): inhibitor; biochemical pActivity 5.9
- LIMK2 (LIM domain kinase 2): inhibitor; biochemical pActivity 6.05
- IRAK3 (interleukin 1 receptor associated kinase 3): inhibitor; biochemical pActivity 6.33
- CSNK2A2 (casein kinase 2 alpha 2): inhibitor; biochemical pActivity 6.7
- MARK4 (microtubule affinity regulating kinase 4): inhibitor; biochemical pActivity 5.75
- CDK2 (cyclin dependent kinase 2): biochemical pActivity 6.64
- FLT3 (fms related receptor tyrosine kinase 3): inhibitor; biochemical pActivity 6.32
- BUB1 (BUB1 mitotic checkpoint serine/threonine kinase): inhibitor; biochemical pActivity 6.07
- CSNK2A1 (casein kinase 2 alpha 1): inhibitor; biochemical pActivity 6.38
- PDGFRB (platelet derived growth factor receptor beta): inhibitor; biochemical pActivity 5.69
- PRKD3 (protein kinase D3): inhibitor; biochemical pActivity 5.95
- SIK2 (salt inducible kinase 2): inhibitor; biochemical pActivity 6.11
- PLK4 (polo like kinase 4): inhibitor; biochemical pActivity 6.3

Compound: GW696155X
